microRNA set: elongator holoenzyme complex (GO:0033588)
Species: Homo sapiens
Database: miEAA, GO Annotations indirect mature

microRNAs (132):
hsa-miR-1-3p, hsa-miR-1207-5p, hsa-miR-1224-5p, hsa-miR-1238-3p, hsa-miR-124-3p, hsa-miR-1257, hsa-miR-1267, hsa-miR-1271-3p, hsa-miR-1289, hsa-miR-129-5p, hsa-miR-1304-3p, hsa-miR-1324, hsa-miR-143-3p, hsa-miR-146a-5p, hsa-miR-146b-5p, hsa-miR-16-5p, hsa-miR-17-5p, hsa-miR-193b-3p, hsa-miR-204-5p, hsa-miR-20b-3p, hsa-miR-211-5p, hsa-miR-2114-5p, hsa-miR-214-5p, hsa-miR-22-3p, hsa-miR-24-3p,
hsa-miR-26b-5p, hsa-miR-296-3p, hsa-miR-302a-5p, hsa-miR-3125, hsa-miR-3155a, hsa-miR-3155b, hsa-miR-3178, hsa-miR-3180-5p, hsa-miR-3198, hsa-miR-323a-5p, hsa-miR-335-5p, hsa-miR-342-5p, hsa-miR-3622a-3p, hsa-miR-3622b-3p, hsa-miR-3664-3p, hsa-miR-3664-5p, hsa-miR-3665, hsa-miR-367-5p, hsa-miR-3675-3p, hsa-miR-374c-3p, hsa-miR-383-3p, hsa-miR-3915, hsa-miR-3916, hsa-miR-3925-3p, hsa-miR-3925-5p,
hsa-miR-3934-3p, hsa-miR-4266, hsa-miR-4284, hsa-miR-4293, hsa-miR-4294, hsa-miR-4309, hsa-miR-4318, hsa-miR-4423-5p, hsa-miR-4433a-3p, hsa-miR-4434, hsa-miR-4486, hsa-miR-4505, hsa-miR-4516, hsa-miR-4524b-3p, hsa-miR-4531, hsa-miR-4534, hsa-miR-4639-3p, hsa-miR-4645-5p, hsa-miR-4673, hsa-miR-4684-5p, hsa-miR-4689, hsa-miR-4693-5p, hsa-miR-4695-5p, hsa-miR-4708-5p, hsa-miR-4736,
hsa-miR-4738-3p, hsa-miR-4751, hsa-miR-4755-5p, hsa-miR-4763-3p, hsa-miR-4768-3p, hsa-miR-4770, hsa-miR-4779, hsa-miR-4786-3p, hsa-miR-4786-5p, hsa-miR-484, hsa-miR-497-3p, hsa-miR-5004-5p, hsa-miR-5006-3p, hsa-miR-5088-3p, hsa-miR-510-5p, hsa-miR-520a-5p, hsa-miR-525-5p, hsa-miR-544b, hsa-miR-548c-3p, hsa-miR-550a-3-5p, hsa-miR-550a-5p, hsa-miR-5583-3p, hsa-miR-5588-3p, hsa-miR-5690, hsa-miR-5693,
hsa-miR-5703, hsa-miR-5787, hsa-miR-6088, hsa-miR-623, hsa-miR-6501-5p, hsa-miR-6514-5p, hsa-miR-665, hsa-miR-670-3p, hsa-miR-6734-3p, hsa-miR-6765-3p, hsa-miR-6771-3p, hsa-miR-6780a-3p, hsa-miR-6794-3p, hsa-miR-6832-3p, hsa-miR-6847-5p, hsa-miR-6849-3p, hsa-miR-6858-5p, hsa-miR-6859-5p, hsa-miR-6881-3p, hsa-miR-7111-3p, hsa-miR-7150, hsa-miR-7153-5p, hsa-miR-7162-3p, hsa-miR-744-3p, hsa-miR-764,
hsa-miR-766-3p, hsa-miR-7977, hsa-miR-8055, hsa-miR-8082, hsa-miR-892a, hsa-miR-92a-3p, hsa-miR-93-3p
